lung disease
Rattus norvegicus, Rat Genome Database disease ontology annotations

A lower respiratory tract disease in which the function of the lungs is adversely affected by narrowing or blockage of the airways resulting in poor air flow, a loss of elasticity in the lungs that produces a decrease in the total volume of air that the lungs are able to hold, and clotting, scarring, or inflammation of the blood vessels that affect the ability of the lungs to take up oxygen and to release carbon dioxide.

Identifier: DOID:850
Synonyms: LUNG DISEASE, NON-SPECIFIC; lung diseases; Pulmonary Disease; pulmonary diseases
Parent terms: is a lower respiratory tract disease
Child terms with annotated genes: immunodeficiency 107 (1); immunodeficiency 131 (1); syndromic microphthalmia 9 (6); respiratory failure (393); pulmonary alveolar microlithiasis (1); pulmonary alveolar proteinosis (16); alveolar echinococcosis (5); paracoccidioidomycosis (13); newborn respiratory distress syndrome (101); alpha 1-antitrypsin deficiency (1); cystic fibrosis (111); cystic echinococcosis (6); acute chest syndrome (7); obstructive lung disease (797); middle lobe syndrome (1); bronchiolitis (86); pulmonary tuberculosis (106); interstitial lung disease (432); lymphangioleiomyomatosis (19); pulmonary plasma cell granuloma (2); scimitar syndrome (7); pneumonia (289); pulmonary artery disease (52); pulmonary hypertension (334); hepatopulmonary syndrome (9); Lung Agenesis (30); Lung Injury (331); Lung Damage, Immunodeficiency and Chromosome Breakage Syndrome (1); Pulmonary Hemorrhage (4); Parasitic Lung Diseases (2); Hemoptysis (1); Pulmonary Atelectasis (4); Lung Neoplasms (6797); Fungal Lung Diseases (62); Congenital Pulmonary Lymphangiectasia (1); CHOPS Syndrome (1); Cystic Disease of Lung (1); 46,XX Sex Reversal with Dysgenesis of Kidneys, Adrenals, and Lungs (1); Bacterial Lung Diseases (164); pulmonary eosinophilia (23); toxocariasis (3)
Further genes annotated only to more specific terms: 7409
Evidence codes: IDA direct assay; IEP expression pattern; IMP mutant phenotype; ISO sequence orthology

Genes annotated directly (150):
- Copa (coat protein complex I subunit alpha): ISO from ClinVar PMID:25741868
- Ace (angiotensin I converting enzyme): IEP PMID:20465954; IMP PMID:19114890; ISO from CTD PMID:18702808; 2 more
- Setd5 (SET domain containing 5): ISO from ClinVar PMID:25741868
- Aff4 (ALF transcription elongation factor 4): ISO from CTD PMID:25730767
- Vars2 (valyl-tRNA synthetase 2, mitochondrial): ISO from ClinVar PMID:25741868
- Il15 (interleukin 15): ISO PMID:17784951
- Mmp9 (matrix metallopeptidase 9): IMP PMID:19494493; IMP PMID:19545667; ISO PMID:20335295
- Ada (adenosine deaminase): IEP PMID:18561952
- Sftpd (surfactant protein D): IEP PMID:17616020; ISO PMID:17974096; ISO PMID:20639460 | disease progression, ISO PMID:20435656
- Cx3cl1 (C-X3-C motif chemokine ligand 1): IEP PMID:17302066
- Ccr2 (C-C motif chemokine receptor 2): ISO PMID:17222215; ISO PMID:19733456; ISO PMID:20152938
- Ace2 (angiotensin converting enzyme 2): IEP PMID:20465954
- Csf3 (colony stimulating factor 3): IEP PMID:9374735; ISO PMID:21155037
- Scnn1b (sodium channel epithelial 1 subunit beta): ISO from CTD PMID:16207733
- Tnc (tenascin C): ISO PMID:16690978; ISO PMID:20833777
- Camk2b (calcium/calmodulin-dependent protein kinase II beta): ISO from ClinVar
- Cysltr1 (cysteinyl leukotriene receptor 1): ISO PMID:11325876
- Rhob (ras homolog family member B): ISO from ClinVar PMID:25741868
- Adora1 (adenosine A1 receptor): IDA PMID:18307414; ISO PMID:20729330
- Gstt1 (glutathione S-transferase theta 1): ISO PMID:11477481
- Rnase3 (ribonuclease A family member 3): IEP PMID:25747867
- Crhr2 (corticotropin releasing hormone receptor 2): ISO from CTD PMID:16855006
- Samd9 (sterile alpha motif domain containing 9): ISO from ClinVar PMID:25741868
- Crispld2 (cysteine-rich secretory protein LCCL domain containing 2): ISO from CTD PMID:21069352
- Tnfrsf13b (TNF receptor superfamily member 13B): ISO from ClinVar PMID:16007086
- Chd7 (chromodomain helicase DNA binding protein 7): ISO from ClinVar PMID:18505430
- Il1rl1 (interleukin 1 receptor-like 1): disease progression, ISO PMID:18794051
- C5 (complement C5): ISO PMID:11292607; ISO PMID:3985125
- Il10 (interleukin 10): IDA PMID:19386070; IEP PMID:20622590; IEP PMID:20663303; 1 more
- Adora2a (adenosine A2a receptor): IDA PMID:16484904; IDA PMID:19487932; ISO PMID:17617618
- Il4r (interleukin 4 receptor): ISO PMID:20861354
- Mif (macrophage migration inhibitory factor): IMP PMID:9700137; ISO PMID:16574946; ISO PMID:17585860
- Nkx2-1 (NK2 homeobox 1): ISO from CTD PMID:16863852
- Ednra (endothelin receptor type A): severity, ISO PMID:20028935
- Clec4d (C-type lectin domain family 4, member D): ISO from CTD PMID:21602193
- C5ar1 (complement C5a receptor 1): IEP PMID:17544263; ISO PMID:11292607; ISO PMID:21421909
- Gstp1 (glutathione S-transferase pi 1): ISO PMID:18962899
- Sting1 (stimulator of interferon response cGAMP interactor 1): ISO from ClinVar PMID:25741868
- Agtr1a (angiotensin II receptor, type 1a): ISO PMID:20723410
- Alx4 (ALX homeobox 4): ISO from ClinVar PMID:19692347
- Igf2r (insulin-like growth factor 2 receptor): ISO from CTD PMID:20620343
- Ccl2 (C-C motif chemokine ligand 2): IEP PMID:17304115; IEP PMID:19515386
- Nat2 (N-acetyltransferase 2): ISO PMID:8961976
- Ctla4 (cytotoxic T-lymphocyte-associated protein 4): ISO PMID:20385880
- Mpo (myeloperoxidase): ISO PMID:19483113; ISO from CTD PMID:23451061
- Plaa (phospholipase A2, activating protein): ISO from ClinVar PMID:16199547
- Gsto1 (glutathione S-transferase omega 1): ISO from CTD PMID:22293942
- Egfr (epidermal growth factor receptor): IEP PMID:9700116
- Adra2b (adrenoceptor alpha 2B): ISO from CTD PMID:20729197
- Tnf (tumor necrosis factor): IEP PMID:10455887; IEP PMID:11126266; IEP PMID:15461830; 4 more
- Nqo1 (NAD(P)H quinone dehydrogenase 1): susceptibility, ISO PMID:19017358
- Prkdc (protein kinase, DNA-activated, catalytic subunit): ISO from CTD PMID:17200189
- F2rl1 (F2R like trypsin receptor 1): IEP PMID:19766246
- A2m (alpha-2-macroglobulin): ISO from CTD PMID:2475424
- Ldhc (lactate dehydrogenase C): ISO from CTD PMID:21602193
- Gsn (gelsolin): IEP PMID:2829631
- Ccn2 (cellular communication network factor 2): ISO from CTD PMID:20939759
- C3 (complement C3): ISO PMID:21421909
- Irx3 (iroquois homeobox 3): ISO from CTD PMID:21238641
- Nfe2l2 (NFE2 like bZIP transcription factor 2): ISO PMID:19176347; ISO from CTD PMID:39038764
- Bst1 (bone marrow stromal cell antigen 1): ISO from CTD PMID:21602193
- Igf1r (insulin-like growth factor 1 receptor): ISO from CTD PMID:20620343
- Dsp (desmoplakin): ISO from ClinVar PMID:25741868
- Ccl5 (C-C motif chemokine ligand 5): IEP PMID:17304115
- Vegfa (vascular endothelial growth factor A): ISO from CTD PMID:23618901
- Pdgfa (platelet derived growth factor subunit A): ISO from CTD PMID:20920717
- Ugp2 (UDP-glucose pyrophosphorylase 2): ISO from ClinVar PMID:25741868
- C3ar1 (complement C3a receptor 1): IEP PMID:17544263; ISO PMID:21421909
- Serpina1 (serpin family A member 1): ISO from CTD PMID:17659342
- Itgb3 (integrin subunit beta 3): ISO PMID:19272161
- Dnah11 (dynein, axonemal, heavy chain 11): ISO from ClinVar PMID:25741868
- Egr1 (early growth response 1): IEP PMID:12816737; ISO PMID:18356564; ISO PMID:20110555
- Cat (catalase): IDA PMID:18793622; IDA PMID:20534640; IEP PMID:19895324; 3 more
- Cd14 (CD14 molecule): ISO PMID:15731076; ISO PMID:18235097; ISO PMID:19201771
- Kit (KIT proto-oncogene receptor tyrosine kinase): ISO from CTD PMID:21471107
- Serpine1 (serpin family E member 1): ISO PMID:19855955; ISO PMID:20110652 | severity, ISO PMID:12730079
- Adgre5 (adhesion G protein-coupled receptor E5): ISO from CTD PMID:21602193
- Cntn2 (contactin 2): ISO PMID:24292748
- Il9 (interleukin 9): ISO PMID:15632004
- Alox5 (arachidonate 5-lipoxygenase): ISO PMID:15894604; ISO PMID:17118201
- Actr2 (actin related protein 2): ISO PMID:37731513
- Scnn1a (sodium channel epithelial 1 subunit alpha): ISO from CTD PMID:15077107
- Il6 (interleukin 6): IDA PMID:20709317; ISO PMID:15547537; ISO PMID:20639460; 2 more | severity, IEP PMID:20818231
- Ptgs2 (prostaglandin-endoperoxide synthase 2): ISO from CTD PMID:19084589
- Clec4e (C-type lectin domain family 4, member E): ISO from CTD PMID:21602193
- Tgfb1 (transforming growth factor, beta 1): IEP PMID:19639047; IEP PMID:19941153; ISO from CTD PMID:11472967; 1 more | severity, ISO PMID:19466271
- Klf2 (KLF transcription factor 2): ISO from CTD PMID:21053160
- Defb5 (defensin beta 5): ISO PMID:9843998
- Tlr4 (toll-like receptor 4): IDA PMID:16286274; IEP PMID:19930876; ISO PMID:15731076; 3 more
- Insr (insulin receptor): ISO from CTD PMID:20438933
- Il2 (interleukin 2): ISO PMID:24292748
- Ucn3 (urocortin 3): ISO from CTD PMID:16855006
- Cxcl1 (C-X-C motif chemokine ligand 1): IEP PMID:19515386; IEP PMID:20709317; IEP PMID:20724665; 6 more
- Igf1 (insulin-like growth factor 1): ISO PMID:37731513
- Sod2 (superoxide dismutase 2): ISO from CTD PMID:8063194
- Cftr (CF transmembrane conductance regulator): ISO from ClinVar PMID:10077727; ISO PMID:16678503; ISO PMID:7521937 | disease progression, ISO PMID:19952026 | onset, ISO PMID:8535440 | severity, ISO PMID:1381442; ISO PMID:19843100; ISO PMID:7539891
- Pth1r (parathyroid hormone 1 receptor): ISO from CTD PMID:20857298
- Col5a2 (collagen type V alpha 2 chain): ISO PMID:37731513
- Zfx (zinc finger protein X-linked): ISO from ClinVar PMID:25741868
- Irf1 (interferon regulatory factor 1): IEP PMID:11880315
- Cyp2e1 (cytochrome P450, family 2, subfamily e, polypeptide 1): ISO PMID:8667236
- Mmp8 (matrix metallopeptidase 8): ISO from CTD PMID:21602193
- Irx1 (iroquois homeobox 1): ISO from CTD PMID:21238641
- Cxcr2 (C-X-C motif chemokine receptor 2): ISO PMID:21330942
- Hars1 (histidyl-tRNA synthetase 1): ISO from CTD PMID:23256773
- Nr3c1 (nuclear receptor subfamily 3, group C, member 1): IEP PMID:17467318 | disease progression, ISO PMID:18047640
- Il18 (interleukin 18): ISO PMID:19197224; ISO PMID:19265174; ISO PMID:20522205
- Defb4 (defensin beta 4): ISO PMID:9843998
- Il18r1 (interleukin 18 receptor 1): ISO PMID:19265174
- Scgb1a1 (secretoglobin family 1A member 1): ISO from CTD PMID:16052892
- Bdkrb2 (bradykinin receptor B2): IMP PMID:10702448
- Spry2 (sprouty RTK signaling antagonist 2): ISO from CTD PMID:24210189
- Muc1 (mucin 1, cell surface associated): ISO PMID:15526815 | severity, ISO PMID:10931429
- Cxcl2 (C-X-C motif chemokine ligand 2): IEP PMID:19515386; IEP PMID:20472255; IEP PMID:20709317; 6 more
- Chi3l1 (chitinase 3 like 1): ISO PMID:20558631
- Sftpb (surfactant protein B): IEP PMID:19099817; IEP PMID:9374572; ISO PMID:16042774; 4 more
- Inpp5e (inositol polyphosphate-5-phosphatase E): ISO from ClinVar PMID:15786477
- RT1-Hb-ps1 (RT1 class II, locus Hb, pseudogene 1): ISO PMID:21186201
- Hmox1 (heme oxygenase 1): IDA PMID:19024100; IDA PMID:20638132; IEP PMID:20663303; 2 more
- Pthlh (parathyroid hormone-like hormone): ISO from CTD PMID:20857298
- Sftpc (surfactant protein C): ISO PMID:11207353; ISO PMID:11796659; ISO PMID:16910460; 1 more
- Sftpa1 (surfactant protein A1): IEP PMID:17616020; IEP PMID:9374572; ISO PMID:16429424; 1 more
- Apex1 (apurinic/apyrimidinic endodeoxyribonuclease 1): IEP PMID:17280489
- Stra6 (signaling receptor and transporter of retinol STRA6): ISO from CTD PMID:17273977
- Gpx3 (glutathione peroxidase 3): IEP PMID:16049373
- Gstm1 (glutathione S-transferase mu 1): susceptibility, ISO PMID:15928955
- Il1b (interleukin 1 beta): IEP PMID:19843795; IEP PMID:19926967; IEP PMID:20041965; 2 more | susceptibility, ISO PMID:17584583
- Ifng (interferon gamma): ISO PMID:24292748
- Magel2 (MAGE family member L2): ISO from ClinVar PMID:25473036
- Polr3a (RNA polymerase III subunit A): ISO from ClinVar PMID:25741868
- Adrb2 (adrenoceptor beta 2): ISO from CTD PMID:11436944
- Abca3 (ATP binding cassette subfamily A member 3): ISO from ClinVar PMID:19220077 | severity, ISO PMID:24871971
- Il1a (interleukin 1 alpha): ISO PMID:11917281; ISO PMID:12377989; ISO PMID:12745880
- Il13 (interleukin 13): IEP PMID:25747867; ISO PMID:17404281; ISO PMID:20716936; 1 more
- Casp1 (caspase 1): ISO PMID:17278232; ISO PMID:19265174
- Defb1 (defensin beta 1): disease progression, ISO PMID:15463886 | severity, ISO PMID:21077791
- Upf3b (UPF3B, regulator of nonsense mediated mRNA decay): ISO from ClinVar PMID:16199547
- Pcsk5 (proprotein convertase subtilisin/kexin type 5): ISO from CTD PMID:18519639
- Nos3 (nitric oxide synthase 3): IEP PMID:21056587; ISO PMID:20453164; ISO PMID:20497690
- Irx2 (iroquois homeobox 2): ISO from CTD PMID:21238641
- Tlr2 (toll-like receptor 2): IDA PMID:16286274; IEP PMID:19956717; IEP PMID:20441697; 1 more
- Lep (leptin): ISO PMID:17589942
- Hif1a (hypoxia inducible factor 1 subunit alpha): ISO from CTD PMID:20152896
- Pdgfra (platelet derived growth factor receptor alpha): ISO from CTD PMID:20920717
- Pira2 (paired-Ig-like receptor A2): ISO from CTD PMID:21602193
- Irx5 (iroquois homeobox 5): ISO from CTD PMID:21238641
- Nos2 (nitric oxide synthase 2): IEP PMID:11258566; IEP PMID:20144956; IEP PMID:8952535; 2 more
- Foxa2 (forkhead box A2): ISO from CTD PMID:16863852
- Mefv (MEFV innate immunity regulator, pyrin): ISO PMID:12746942
- Arid1a (AT-rich interaction domain 1A): ISO from ClinVar PMID:25741868
